Gene set: PMC10290283-biol-2022-0622-sm3.pdf-334-TET1 TET1
Species: Homo sapiens
Database: Enrichr library Rummagene transcription factors
Study: PMC10290283
Set type: gene sets mined from supplementary tables of open-access papers
Resource: https://rummagene.com/

Genes (39):
ADAMTS8, ARMH1, BMX, CD320, CEBPB, CES3, CXCL1, CXCL2, CXCL3, FAM107B, FBXW4, FLOT1, FMR1NB, GIMAP4, GP6, IL2RB, KIRREL1, LLGL1, MAP3K5, NOXO1, OR1Q1, OSM, PADI4, PIGW, PPEF1,
PRRC2B, PTDSS2, RBM39, RHOBTB1, SCRN2, SETD1A, SLC22A17, SLC34A2, SLC38A3, SNX25, SPINK6, UBR5, XPC, ZNF655
